# Body Composition

Organism: Homo sapiens
Source: Enrichr library PhenGenI Association 2021
Set type: genes mapped to variants associated with a trait
Resource: https://www.ncbi.nlm.nih.gov/gap/phegeni

Genes (63):
COQ10BP1, PGBD3P1, NOX5, SYNE3, TENT5A, AMY1C, NALF1, ADAMTSL1, PKP2, MARK2P5, FMOD, SERPINA12, CPVL, RPL17P25, LINC00320, GLRX3, ASCL2, KPNA3, NBEAL1, BMP6, ORC3, TMEM26, EDEM3, HSPE1P16, TRPC4,
RSL24D1P5, RNA5SP189, GPC6, C11orf21, KLHDC7B, FTLP17, SLC16A7, CLMN, ADORA3, SORCS2, CAMK1D, MIR378C, PRTFDC1, LDHBP3, ADGRA3, RPL29P1, PUS7P1, PRELP, NALF1-IT1, PRM1, RPS3AP1, KCNIP4-IT1, HBBP1, CABCOCO1, SEPHS2P1,
EFNA5, RBFOX1, PCBP2P3, TFPT, CIMAP1B, LOC101927284, COL23A1, LDHAL6CP, WDR59, C16orf82, MOXD1, PATJ, LOC150935
